Organism: Mus musculus
Source: Mouse Genome Informatics, Mammalian Phenotype annotations of single-gene genotypes

Genes whose perturbation gives this phenotype (47):
- Pkdcc (protein kinase domain containing, cytoplasmic): Pkdcc<tm1.1Mask>/Pkdcc<tm1.1Mask> PMID:19465597; Pkdcc<tm1Belo>/Pkdcc<tm1Belo> PMID:21553379
- Gdf5 (growth differentiation factor 5): Gdf5<brp>/Gdf5<brp> PMID:908358; Gdf5<bp>/Gdf5<bp>
- Smpd3 (sphingomyelin phosphodiesterase 3, neutral): Smpd3<fro>/Smpd3<fro> PMID:8456819
- Npr2 (natriuretic peptide receptor 2): Npr2<cn>/Npr2<cn> PMID:5713631
- Tnni2 (troponin I, skeletal, fast 2): Tnni2<tm1Sgao>/Tnni2<tm1Sgao> PMID:25340332
- Hoxa11 (homeobox A11): Hoxa11<tm2.1(Hoxa13)Ssp>/Hoxa11<tm2.1(Hoxa13)Ssp> PMID:11688568; Hoxa11<tm1Ssp>/Hoxa11<tm1Ssp> PMID:11688568
- Evc (EvC ciliary complex subunit 1): Evc<tm1Jago>/Evc<tm1Jago> PMID:17660199
- Prkg2 (protein kinase, cGMP-dependent, type II): Prkg2<tm1Pfe>/Prkg2<tm1Pfe> PMID:8953039
- Pappa2 (pappalysin 2): Pappa2<tm1.1Jkcs>/Pappa2<tm1.1Jkcs> PMID:23457539
- Bpnt2 (3'(2'), 5'-bisphosphate nucleotidase 2): Bpnt2<Gt(RST634)Byg>/Bpnt2<Gt(RST634)Byg> PMID:18695242
- Ryk (receptor-like tyrosine kinase): Ryk<tm1Stac>/Ryk<tm1Stac> PMID:10932185
- Esr1 (estrogen receptor 1 (alpha)): Esr1<tm1Ksk>/Esr1<tm1Ksk> PMID:15283680
- Gli3 (GLI-Kruppel family member GLI3): Gli3<Xt-J>/Gli3<Xt-J> PMID:9006072
- Phex (phosphate regulating endopeptidase homolog, X-linked): Phex<Ska1>/Phex<+> PMID:12414538; Phex<Ska1>/Y PMID:12414538
- Evx2 (even-skipped homeobox 2): Evx2/Hoxd13<tm5.1(Hoxd11/lacZ)Ddu>/Evx2/Hoxd13<tm5.1(Hoxd11/lacZ)Ddu> PMID:8674109
- Pbxip1 (pre B cell leukemia transcription factor interacting protein 1): Pbxip1<em1Smoc>/Pbxip1<em1Smoc> PMID:30659184
- Nabp2 (nucleic acid binding protein 2): Nabp2<tm1.2Kkha>/Nabp2<tm1.2Kkha> PMID:23408915
- Bmp5 (bone morphogenetic protein 5): Bmp5<se>/Bmp5<se> PMID:24539717
- Fgf9 (fibroblast growth factor 9): Fgf9<Eks>/Fgf9<Eks> PMID:12140681
- Wnt5a (WNT family member 5A): Wnt5a<tm1Amc>/Wnt5a<tm1Amc> PMID:10021340
- Foxc1 (forkhead box C1): Foxc1<ch>/Foxc1<ch>
- Fbn1 (fibrillin 1): Fbn1<tm3.2Lysa>/Fbn1<tm3.2Lysa> PMID:22242013
- Pthlh (parathyroid hormone-like peptide): Pthlh<tm1Fbe>/Pthlh<tm1Fbe> PMID:14751559
- Ift172 (intraflagellar transport 172): Ift172<avc1>/Ift172<avc1> PMID:21653639
- Evc2 (EvC ciliary complex subunit 2): Evc2<tm1.1Mis>/Evc2<tm1.1Mis> PMID:26219237
- Cbs (cystathionine beta-synthase): Cbs<tm1Unc>/Cbs<tm1Unc> PMID:15622513
- Ror2 (receptor tyrosine kinase-like orphan receptor 2): Ror2<tm1Gdy>/Ror2<tm1Gdy> PMID:10700181; Ror2<tm1Ymi>/Ror2<tm1Ymi> PMID:14745966
- Gli2 (GLI-Kruppel family member GLI2): Gli2<tm1Alj>/Gli2<tm1Alj> PMID:9006072
- Xylt1 (xylosyltransferase 1): Xylt1<npo>/Xylt1<npo> PMID:24161523
- Fgf18 (fibroblast growth factor 18): Fgf18<tm1Sjt>/Fgf18<tm1Sjt> PMID:11937494
- Tgfb2 (transforming growth factor, beta 2): Tgfb2<tm1Doe>/Tgfb2<tm1Doe> PMID:9217007
- Tbx15 (T-box 15): Tbx15<tm1Akis>/Tbx15<tm1Akis> PMID:15652702
- Fgfr3 (fibroblast growth factor receptor 3): Fgfr3<tm4.1Cxd>/Fgfr3<+> PMID:10861287
- Inpp4b (inositol polyphosphate-4-phosphatase, type II): Inpp4b<tm1.1Jva>/Inpp4b<tm1.1Jva> PMID:21982707
- Hoxd13 (homeobox D13): Evx2/Hoxd13<tm5.1(Hoxd11/lacZ)Ddu>/Evx2/Hoxd13<tm5.1(Hoxd11/lacZ)Ddu> PMID:8674109
- Lnpk (lunapark, ER junction formation factor): Lnpk<Ul>/Lnpk<+>; Lnpk<Ul>/Lnpk<+> PMID:2338491; Lnpk<Ul>/Lnpk<Ul> PMID:8978061
- Chkb (choline kinase beta): Chkb<flp>/Chkb<flp>
- Prrx1 (paired related homeobox 1): Prrx1<tm1Tex>/Prrx1<tm1Tex> PMID:7758948
- Thra (thyroid hormone receptor alpha): Thra<tm1Syc>/Thra<+> PMID:16051666
- Ihh (Indian hedgehog): Ihh<tm1Amc>/Ihh<tm1Amc> PMID:11748145
- Pds5b (PDS5 cohesin associated factor B): Pds5b<tm1Jmi>/Pds5b<tm1Jmi> PMID:17652350
- Esr2 (estrogen receptor 2 (beta)): Esr2<tm1Mma>/Esr2<tm1Mma> PMID:17535856
- Sp8 (trans-acting transcription factor 8): Sp8<tm1Smb>/Sp8<tm1Smb> PMID:14526104
- tch (tich): tch/tch PMID:2040451
- Sfrp2 (secreted frizzled-related protein 2): Sfrp2<tm1.1Brle>/Sfrp2<tm1.1Brle> PMID:18446812
- Col2a1 (collagen, type II, alpha 1): Col2a1<Rgsc856>/Col2a1<+>; Col2a1<Lpk>/Col2a1<+> PMID:22028304; Col2a1<mc13>/Col2a1<mc13> PMID:25541700
- Postn (periostin, osteoblast specific factor): Postn<tm1Sjc>/Postn<tm1Sjc> PMID:16314533

Phenotype: short ulna
reduced length of the medial and larger of the two bones of the forearm
Identifier: MP:0004359
Synonyms: decreased ulna length
Parent terms: is a decreased length of long bones; is a decreased ulna size
